Organism: Drosophila melanogaster
Source: Alliance of Genome Resources curated wild-type expression

Genes expressed here (3):
- ds (dachsous): (embryonic stage 16, in situ reporter) PMID:7601355
- alien (alien): (embryonic stage, protein expression) PMID:8817453
- betaTub56D (beta-Tubulin at 56D): (embryonic stage 13, in situ reporter) PMID:8408299; (embryonic stage 14, in situ reporter) PMID:8408299; 2 more

Structure: larval intersegmental apodeme
Apodeme located at the boundary between two late embryonic/larval segments.
Identifier: FBbt:00001007
Synonyms: embryonic/larval intersegmental apodeme; iapo
Parent terms: is a larval apodeme
Child terms with annotated genes: embryonic/larval abdominal intersegmental apodeme (2)
